# ZNF791 (zinc finger protein 791)

Organism: Homo sapiens
Source: ChEA3 tissue library, muscle
Content: genes co-expressed with the factor in samples of this tissue

Co-expressed genes (300):
ZNF264, ZNF506, GPALPP1, ZNF674, ZNF44, ZNF546, ZNF383, GABPB2, ZNF440, ZNF483, SHPRH, ZBTB25, ZNF527, TAF8, THAP6, SLC25A16, ZFP14, ZNF429, ZNF665, ZNF595, ZNF283, ZNF430, ZNF891, ZNF814, ZNF225,
ZNF347, RP11-111M22.2, ZNF844, SLC60A2, RP11-9J18.1, ZNF570, ZNF100, SNX29P2, ZNF250, AP3B2, RPS6KA5, ZNF70, AGO3, TRIM73, CASP10, LRIG2, ZNF280D, ZNF101, ARL17B, ZNF557, DLEU1, SGK3, TCF23, SLC35E3, LRCH3,
ZC3H12D, ZNF431, HYKK, FBXL20, LRRC57, MDM4, ZNF26, ABCC9, BAZ2B, P2RX5-TAX1BP3, CATSPER2, ZNF713, ZBTB37, INPP5B, KANSL1L, RP11-454F8.2, ZNF549, RP11-551L14.4, C2orf92, SPN, MTO1, FMO5, PIAS2, MPLKIP, ZNF774,
MLANA, HOOK3, SANBR, ZNF875, PEX26, ZNF445, ZNF766, METTL8, GFI1B, TYW5, SPIB, RP11-226E21.4, NOL9, RBM28, HCAR1, RP11-386I23.1, HINFP, RP11-124L9.1, CCL22, PPP5D1P, KIN, TMEM116, UPB1, SCAI, IL12RB1,
SMAD2, BCLAF3, ZNF793, ZNF426, ZNF493, TMEM236, CCDC144BP, NCMAP, MBD5, FAM227A, C2orf81, NANOG, AL049794.1, SSTR2, SH2D3A, AP4S1, ZNF234, PLPP2, XPNPEP3, POC1B, ICE2, HYCC2, PCDHGA8, RP11-1023L17.1, ZNF490,
CTCFL, MPV17L, TRIM13, C5AR2, ZNF141, ZNF562, ANKLE1, RP11-124L9.2, VPS13B, ZNF8, EPC1, GPLD1, PDZD7, ZNF585A, IKZF3, MAPKAPK5, ZNF382, RP11-307A17.2, RP11-15J10.8, LINS1, CA5A, UGT1A1, PDE12, ZNF605, CATSPERG,
TOR1AIP2, TSPAN10, CYP4F8, CENPC, USP8, LRRC74B, MTPAP, DPH6, ZNF7, RP1-76C18.1, SLC52A1, RP1L1, GPR155, LAIR1, TSLIG3C, PDE6A, ALPK1, N4BP2L2, KIR3DX1, LY9, YWHAQP5, AFG2A, RP11-58E21.1, ATP6V0A2, TMEM192,
METTL2B, ZNF568, MIGA1, FAM221A, MCF2L2, AC110926.4, ALG14, TSEN2, KLF8, CCNB3P1, MRPS17P1, AL354822.1, ZRANB3, SSBP2, ZNF37A, PXMP4, GK5, CAPS, DNAAF1, ZNF529, ZBTB8B, CTD-2026D20.3, CYP1A2, SFXN2, MYO15A,
SLC27A5, PKD1L2, DDX50P1, HELB, CCDC30, ZNF200, NPFFR1, ARSG, NFX1, CFLAR, GTF2IP7, BCL2L14, NOPCHAP1, C12orf60, ZNF675, PLEKHD1, ZNF585B, ERVW-1, USP37, ZNF233, THADA, POU5F2, NAPG, NRDE2, ZNF780A,
DISP2, PCDHGA6, FERRY3, ACOT11, SLC14A2, CEACAM22P, ZNF169, NR5A2, SACK1F, OR7D2, TIGD1, AC000367.1, CHST12, AKR1B15, GTPBP10, GPR82, RPAP2, C12orf76, ZBTB8A, PHC3, ZNF765, RP11-484L7.2, PIK3C3, KRABD5, F2RL3,
OLA1P3, CMSS1, RP11-169L17.3, PAAF1, CSPG4P12, ATG10, RNFT2, SLFN12L, RP11-455G16.1, TMC2, ANXA13, NWD1, IDO2, LRRC37A3, ZNF554, KCNB1, USP49, MORN3, LRRTM4, SPP2, LRP2BP, TTC34, ATP9B, ICA1L, CCDC66,
ZNF667, ZNF345, SIDT1, SPIRE2, ZNF268, SCART1, YIPF4, INTS6, MYCBPAP, HERC2P9, AKR7L, TRDMT1, C4BPB, GAPVD1, CCDC90B, FAM47E, MRPL42, GPATCH2L, RP11-648O15.1, CFAP74, HYPK, ZNF660, AC024560.3, NUGGC, GDAP2
